negative regulation of protein polymerization
Mus musculus, Gene Ontology annotations

Any process that stops, prevents, or reduces the frequency, rate or extent of the process of creating protein polymers.

Identifier: GO:0032272
Synonyms: down regulation of protein polymerization; down-regulation of protein polymerization; downregulation of protein polymerization
Parent terms: is a negative regulation of protein-containing complex assembly; is a regulation of protein polymerization
Regulates: negatively regulates protein polymerization
Child terms with annotated genes: negative regulation of actin filament polymerization (51); negative regulation of microtubule polymerization (16)
Aspect: biological process
Evidence codes: IMP mutant phenotype

Genes annotated directly (1):
- Vdac2 (voltage-dependent anion channel 2): involved in, IMP (has input Bak1) PMID:12881569

Further genes annotated to more specific terms (66):
- Add1 (adducin 1)
- Add2 (adducin 2)
- Add3 (adducin 3)
- Arfgef1 (ARF guanine nucleotide exchange factor 1)
- Arhgef7 (Rho guanine nucleotide exchange factor)
- Avil (advillin)
- Bbs4 (Bardet-Biedl syndrome 4)
- Capg (capping actin protein, gelsolin like)
- Capn1 (calpain 1)
- Capza1 (capping actin protein of muscle Z-line subunit alpha 1)
- Capza1b (capping actin protein of muscle Z-line subunit alpha 1B)
- Capza2 (capping actin protein of muscle Z-line subunit alpha 2)
- Capza3 (capping actin protein of muscle Z-line subunit alpha 3)
- Capzb (capping actin protein of muscle Z-line subunit beta)
- Cdh5 (cadherin 5)
- Clip3 (CAP-GLY domain containing linker protein 3)
- Cyrib (CYFIP related Rac1 interactor B)
- Dyrk1a (dual-specificity tyrosine phosphorylation regulated kinase 1a)
- Eml2 (echinoderm microtubule associated protein like 2)
- Eps8 (EGFR pathway substrate 8)
- Evl (Ena-vasodilator stimulated phosphoprotein)
- Fhod3 (formin homology 2 domain containing 3)
- Fkbp4 (FK506 binding protein 4)
- Flii (flightless I actin binding protein)
- Gsn (gelsolin)
- Hip1r (huntingtin interacting protein 1 related)
- Inpp5j (inositol polyphosphate 5-phosphatase J)
- Kank1 (KN motif and ankyrin repeat domains 1)
- Kank2 (KN motif and ankyrin repeat domains 2)
- Kank3 (KN motif and ankyrin repeat domains 3)
- Kank4 (KN motif and ankyrin repeat domains 4)
- Lmod1 (leiomodin 1 (smooth muscle))
- Lmod2 (leiomodin 2 (cardiac))
- Lmod3 (leiomodin 3 (fetal))
- Map2 (microtubule-associated protein 2)
- Mapre1 (microtubule-associated protein, RP/EB family, member 1)
- Mkks (McKusick-Kaufman syndrome)
- Myadm (myeloid-associated differentiation marker)
- Pecam1 (platelet/endothelial cell adhesion molecule 1)
- Pfn2 (profilin 2)
- Prkcd (protein kinase C, delta)
- Rdx (radixin)
- Scin (scinderin)
- Sgk1 (serum/glucocorticoid regulated kinase 1)
- Slit2 (slit guidance ligand 2)
- Snca (synuclein, alpha)
- Ssh1 (slingshot protein phosphatase 1)
- Ssh2 (slingshot protein phosphatase 2)
- Ssh3 (slingshot protein phosphatase 3)
- Stmn1 (stathmin 1)
- Stmn2 (stathmin-like 2)
- Svil (supervillin)
- Tbcd (tubulin-specific chaperone d)
- Tlr2 (toll-like receptor 2)
- Tmod1 (tropomodulin 1)
- Tmod2 (tropomodulin 2)
- Tmod3 (tropomodulin 3)
- Tmod4 (tropomodulin 4)
- Tmsb15b2 (thymosin beta 15b2)
- Tmsb4x (thymosin, beta 4, X chromosome)
- Tpm1 (tropomyosin 1, alpha)
- Tubb4a (tubulin, beta 4A class IVA)
- Twf1 (twinfilin actin binding protein 1)
- Twf2 (twinfilin actin binding protein 2)
- Vil1 (villin 1)
- Vill (villin-like)
